Organism: Homo sapiens
Source: DisGeNET, all sources
Class: Neoplastic Process

Score 0.1 to 0.3 (1):
- ABCC6 (ATP binding cassette subfamily C member 6)

Score below 0.1, mostly text-mined (36):
- ELN (elastin)
- ENPP1 (ectonucleotide pyrophosphatase/phosphodiesterase 1)
- S100A12 (S100 calcium binding protein A12)
- ABCG2 (ATP binding cassette subfamily G member 2 (JR blood group))
- GGCX (gamma-glutamyl carboxylase)
- ABCC1 (ATP binding cassette subfamily C member 1 (ABCC1 blood group))
- NT5E (5'-nucleotidase ecto)
- ABCB6 (ATP binding cassette subfamily B member 6 (LAN blood group))
- AHSG (alpha 2-HS glycoprotein)
- ABCC2 (ATP binding cassette subfamily C member 2)
- EDN1 (endothelin 1)
- EMD (emerin)
- CFH (complement factor H)
- ICAM1 (intercellular adhesion molecule 1)
- LOX (lysyl oxidase)
- MGP (matrix Gla protein)
- MMP2 (matrix metallopeptidase 2)
- MMP9 (matrix metallopeptidase 9)
- MMP12 (matrix metallopeptidase 12)
- MYH11 (myosin heavy chain 11)
- PKD1 (polycystin 1, transient receptor potential channel interacting)
- SPP1 (secreted phosphoprotein 1)
- VEGFA (vascular endothelial growth factor A)
- VWF (von Willebrand factor)
- NPIPA1 (nuclear pore complex interacting protein family member A1)
- NPIPB3 (nuclear pore complex interacting protein family member B3)
- ABCA12 (ATP binding cassette subfamily A member 12)
- KLHL1 (kelch like family member 1)
- XYLT1 (xylosyltransferase 1)
- XYLT2 (xylosyltransferase 2)
- PKD1P1 (polycystin 1, transient receptor potential channel interacting pseudogene 1)
- NPIPA2 (nuclear pore complex interacting protein family member A2)
- NPIPB11 (nuclear pore complex interacting protein family member B11)
- NPIPB10P (nuclear pore complex interacting protein family, member B10, pseudogene)
- SYCE1L (synaptonemal complex central element protein 1 like)
- NPIPA5 (nuclear pore complex interacting protein family member A5)

Disease: Nevus elasticus
UMLS: C0473583
